Organism: Mus musculus
Source: miEAA, GO Annotations indirect mature

microRNAs (116):
- mmu-miR-3067-5p
- mmu-miR-9-5p
- mmu-miR-1199-5p
- mmu-miR-10b-5p
- mmu-miR-34b-5p
- mmu-let-7e-5p
- mmu-miR-23b-3p
- mmu-miR-292a-5p
- mmu-miR-466d-5p
- mmu-miR-743a-3p
- mmu-miR-141-3p
- mmu-miR-758-3p
- mmu-miR-2136
- mmu-miR-7026-5p
- mmu-miR-199a-5p
- mmu-miR-804
- mmu-miR-297a-5p
- mmu-miR-362-3p
- mmu-miR-301b-3p
- mmu-miR-546
- mmu-miR-3078-5p
- mmu-miR-129-5p
- mmu-miR-466f-3p
- mmu-miR-7217-5p
- mmu-miR-374c-5p
- mmu-miR-5135
- mmu-miR-26a-5p
- mmu-miR-7035-3p
- mmu-miR-743b-3p
- mmu-miR-6927-3p
- mmu-miR-6951-5p
- mmu-miR-5101
- mmu-miR-7648-5p
- mmu-miR-1192
- mmu-miR-216b-5p
- mmu-miR-3065-5p
- mmu-miR-3473a
- mmu-miR-449a-5p
- mmu-let-7g-5p
- mmu-miR-31-5p
- mmu-miR-20a-5p
- mmu-miR-1264-5p
- mmu-miR-145a-5p
- mmu-miR-466k
- mmu-miR-339-5p
- mmu-miR-98-5p
- mmu-miR-134-5p
- mmu-miR-185-5p
- mmu-miR-19b-3p
- mmu-miR-10a-5p
- mmu-miR-34b-3p
- mmu-miR-466i-5p
- mmu-miR-488-3p
- mmu-miR-34c-5p
- mmu-let-7i-5p
- mmu-miR-34a-5p
- mmu-miR-17-5p
- mmu-miR-340-5p
- mmu-miR-466q
- mmu-miR-495-3p
- mmu-miR-133a-3p
- mmu-miR-125a-3p
- mmu-miR-15a-5p
- mmu-miR-23a-3p
- mmu-miR-1903
- mmu-miR-1961
- mmu-miR-212-3p
- mmu-let-7c-5p
- mmu-miR-1943-5p
- mmu-miR-1946b
- mmu-miR-290a-5p
- mmu-miR-1929-5p
- mmu-miR-449b
- mmu-miR-7013-3p
- mmu-miR-136-5p
- mmu-miR-425-5p
- mmu-miR-3109-3p
- mmu-miR-149-5p
- mmu-miR-3072-3p
- mmu-miR-669c-3p
- mmu-miR-200a-3p
- mmu-miR-706
- mmu-miR-503-5p
- mmu-miR-6945-3p
- mmu-let-7a-5p
- mmu-let-7b-5p
- mmu-miR-7042-3p
- mmu-let-7d-5p
- mmu-miR-499-5p
- mmu-miR-5119
- mmu-miR-449c-5p
- mmu-miR-1195
- mmu-miR-882
- mmu-let-7f-5p
- mmu-miR-335-3p
- mmu-miR-208a-3p
- mmu-miR-142a-3p
- mmu-miR-216a-5p
- mmu-miR-665-3p
- mmu-miR-709
- mmu-miR-124-3p
- mmu-miR-467f
- mmu-miR-669b-5p
- mmu-miR-3089-5p
- mmu-miR-202-3p
- mmu-miR-3097-3p
- mmu-miR-7b-5p
- mmu-miR-208b-3p
- mmu-miR-671-3p
- mmu-miR-717
- mmu-miR-133b-3p
- mmu-miR-329-3p
- mmu-miR-466l-5p
- mmu-miR-106b-5p
- mmu-miR-3572-3p
- mmu-miR-7233-3p

microRNA set: eye development (GO:0001654)
